# membrane raft distribution

Organism: Gallus gallus
Source: Gene Ontology annotations
Aspect: biological process
Evidence codes: IEA electronic annotation

The process that establishes the spatial arrangement of membrane rafts within a cellular membrane.

Genes annotated directly (1):
- APOA1BP (apolipoprotein A-I binding protein): involved in, IEA

Further genes annotated to more specific terms (1):
PTPRC

Identifier: GO:0031580
Synonyms: lipid raft distribution
Parent terms: is a membrane raft organization; is a membrane raft localization
Child terms with annotated genes: plasma membrane raft distribution (1)
